Organism: Homo sapiens
Source: Harmonizome dataset InterPro Predicted Protein Domain Annotations
Set type: protein domain
Association: protein-protein domain associations by sequence similarity to domain signatures
Measurement: association by computational motif search

Genes (20):
GAGE1, GAGE12D, GAGE12F, GAGE12H, GAGE2A, GAGE2C, GAGE2E, GAGE4, GAGE6, GAGE8, PAGE1, PAGE2, PAGE2B, PAGE4, PAGE5, PIWIL1, XAGE1B, XAGE2, XAGE3, XAGE5

Gene list: GAGE
Link: https://www.ebi.ac.uk/interpro/entry/IPR008625
